# response to vitamin B2

Organism: Rattus norvegicus
Source: Gene Ontology annotations
Aspect: biological process
Evidence codes: IEP expression pattern

Any process that results in a change in state or activity of a cell or an organism (in terms of movement, secretion, enzyme production, gene expression, etc.) as a result of a vitamin B2 stimulus.

Genes annotated directly (1):
- Mthfr (methylenetetrahydrofolate reductase): involved in, IEP PMID:3676170

Identifier: GO:0033274
Synonyms: response to riboflavin
Parent terms: is a response to vitamin; is a response to nitrogen compound; is a response to oxygen-containing compound
